# insulin-like growth factor receptor signaling pathway

Organism: Danio rerio
Source: Gene Ontology annotations
Aspect: biological process
Evidence codes: IBA biological aspect of ancestor; IDA direct assay; IMP mutant phenotype

The series of molecular signals initiated by a ligand binding to an insulin-like growth factor receptor on the surface of a target cell, and ending with the regulation of a downstream cellular process, e.g. transcription.

Genes annotated directly (3):
- igf1rb (insulin like growth factor 1b receptor): acts upstream of or within, IDA PMID:11956169 | involved in, IBA
- pappaa (pregnancy-associated plasma protein A, pappalysin 1a): acts upstream of or within, IMP PMID:29739870
- igf1ra (insulin like growth factor 1a receptor): acts upstream of or within, IDA PMID:11956169

Genes annotated directly: involved in, IBA (7):
- gigyf1a (GRB10 interacting GYF protein 1a)
- gigyf2 (GRB10 interacting GYF protein 2)
- irs1 (insulin receptor substrate 1)
- irs2b (insulin receptor substrate 2b)
- irs4a (insulin receptor substrate 4a)
- irs4b (insulin receptor substrate 4b)
- si:ch73-335l21.1 (si:ch73-335l21.1)

Identifier: GO:0048009
Synonyms: IGF receptor signaling pathway; IGF receptor signalling pathway
Parent terms: is a cell surface receptor protein tyrosine kinase signaling pathway
